Organism: Drosophila melanogaster
Source: Alliance of Genome Resources disease annotations
Evidence codes: IEA electronic annotation

Associated genes (5):
- zfh1 (Zn finger homeodomain 1): implicated via orthology, IEA based on Zeb1 (Mmu)
- Hrb87F (Heterogeneous nuclear ribonucleoprotein at 87F): implicated via orthology, IEA based on HNRNPA1 (Hsa)
- FoxP (Forkhead box P): marker via orthology, IEA based on FOXP3 (Hsa)
- Hrb98DE (Heterogeneous nuclear ribonucleoprotein at 98DE): implicated via orthology, IEA based on HNRNPA1 (Hsa)
- Rel (Relish): implicated via orthology, IEA based on NFKB1 (Hsa)

Disease: HTLV-1-associated myelopathy/tropical spastic paraparesis
A viral infectious disease that results in inflammation located in spinal cord, has material basis in human T-cell leukemia virus type 1 (Deltaretrovirus priTlym1), which is transmitted by sexual contact, and transmitted by breast feeding. The infection has symptom spastic weakness of both legs, has symptom muscle stiffness, has symptom sensory disturbance, and has symptom spasms.
Identifier: DOID:321
Synonyms: familial spastic paraparesis, HTLV-1-associated; HAM; HAM/TSP; HTLV-1-associated myelopathy; HTLV-1-associated myelopathy/tropical spastic paraparesis; HTLV-associated myelopathy
Parent terms: is a myelitis; is a Spastic Paraparesis; is a HTLV-I Infections
